microRNA set: PYROXD2
Species: Homo sapiens
Database: miEAA, miRTarBase mature

microRNAs (1):
- hsa-miR-335-5p
